# SP5 (Sp5 transcription factor)

Organism: Homo sapiens
Source: ChEA3, ARCHS4 co-expression library
Content: the 300 genes whose expression follows the factor's most closely across public RNA-seq samples

Co-expressed genes (300):
DUSP9, NOTUM, BPIFB2, AHSG, ITIH2, MST1P2, SEMA4G, APOB, MATN3, SERPINF2, ASGR1, NKD1, FGFR4, GPC3, AXIN2, SERPIND1, DHRS2, HLF, COL27A1, ETV4, ITIH3, IGF2, TF, NR5A1, SLC17A9,
APOH, PROC, SERPINA11, SLC22A31, AGT, A2M, F2, ASGR2, FREM1, IGFBP1, DQX1, SERPINA5, ASPSCR1, TRIM15, SLC39A14, PCSK9, IGDCC3, HNF4A, ACSS3, IGF2BP1, DGKK, GPT2, MST1, HYAL1, F5,
C2, FRAS1, SERPINA7, ADRA2C, ACSL4, RRBP1, QPRT, ARID3A, PCYT2, RAB17, SMLR1, LRP5, APOM, AJUBA, ALB, RPL31, NOMO2, C5, VWCE, PABPN1, SEC23A, AHCY, SSC4D, FOXA3, ABCC2,
CYP2W1, SNX5, PYCR1, AGFG2, SOAT2, BMP4, FGFR3, SLC26A6, SLC6A8, ZNF512B, NT5DC2, C4A, SERPINA1, RPS6KA3, IGSF1, PRODH2, C20orf204, GJB1, VIL1, RTKN, SLC5A9, ZNRF3, CCDC183, MBNL3, FOXQ1,
FOXB1, LGR5, CFI, SNTB1, PEG3, PLCG1, MIXL1, C3, SLC13A5, TRIM71, TM9SF4, H1-0, NKX1-2, RNF43, PCK2, SSTR5, ETFB, ERBB3, RELN, EPS8L2, EML4, MAN1A1, RPL41, GLUD1, RPLP1,
MMP15, ODAM, CRLF1, OBSL1, COL18A1, NBEAL1, CHDH, ALDH4A1, NODAL, TMEM256, FABP1, IGF2BP2, ARFGAP1, CP, ADGRG6, PDIA6, MLXIPL, PLCXD1, HSPD1, NSMF, PAICS, PAH, ELP1, POR, PTK7,
FKBP10, UBFD1, HPN, PDIA4, PRKAB2, ABCC6P1, AMBP, LRRC3, PIGZ, SOX12, NID1, SLC12A4, IPO4, CBX2, EHBP1, NOP9, SMO, SLC26A1, GLDC, BAG6, SMARCA1, SLC38A3, SLC17A2, TMEM97, SLC1A5,
BCAM, MOGS, TMEM181, CHCHD3, ZNF511-PRAP1, CUL7, ZCCHC3, PRTG, TRIM50, AFP, SLC2A1, PKD1P5, TMEM198, ODC1, KLB, SLC5A6, RPL7, FTCD, RPL37A, EFNA2, STAU1, SSUH2, CAMSAP3, AGMAT, TEAD2,
KLHL14, PAQR9, ACIN1, ARSL, FOXP4, COL9A3, ACSL3, SLC39A7, PLXNB1, LIN28A, PIPOX, MTSS2, ADH6, SLC16A3, RCOR2, ESPN, FBXO31, GMDS, F11, SLC25A13, KDELR1, C4B_2, HNRNPA3, STK35, HS6ST1,
NEU4, CARHSP1, PHB1, NOB1, HIC2, RPN2, MAGEB17, ZNF503, RPL36, RPL9, F7, UNC93A, TKFC, LAPTM4B, IPO5, ZIC3, TJP2, SALL1, RPLP0, NOMO1, COASY, RHBG, ADH5, ROCK2, VWA1,
KHNYN, NIPSNAP1, FARP1, TMEM123, TEAD4, CARD10, P4HB, LMNB2, SCARB1, ELOVL2, GPRC5C, LRPPRC, IDH1, HMGA2, EPO, FGF3, CHPF, ATP7B, CYB5B, SDC2, PKP4, SLC25A10, PCGF2, SELENOP, ARHGEF16,
EPHB4, CPN1, EIF3C, FOXA2, PABPC1L, CHRD, LGR4, ERF, G6PC1, SOX9, LIN28B, FGL1, SMPD4, MDK, ENTPD2, SERPINA6, MAP4K4, FMO5, VARS2, RPS7, RPS10, RFNG, FGF4, ABCG5, ABCC6
